Phenotype: regulation of cyclin-dependent protein serine/threonine kinase activity
Species: Danio rerio
Database: ZFIN single-gene phenotypes, by affected structure or process
Description: Any process that modulates the frequency, rate or extent of cyclin-dependent protein serine/threonine kinase activity.
Identifier: GO:0000079
Synonyms: regulation of CDK activity
Parent terms: is a regulation of protein serine/threonine kinase activity
Aspect: biological process

Genes whose perturbation gives this phenotype (1):
- scrt2 (scratch family zinc finger 2): (decreased process quality) WT + MO2-scrt2 ZDB-PUB-130408-9
